Organism: Homo sapiens
Source: ChEA3 tissue library, other lower GI
Content: genes co-expressed with the factor in samples of this tissue

Co-expressed genes (300):
DDX10P1, RP11-62H7.2, TLK2P1, RPRML, CYCSP45, RBMX2P2, AC002984.2, RPS3AP30, PUDPP2, AANAT, GRK1, SAA3P, MAJIN, GOLGA6D, RP11-552E4.3, SPTLC1P5, RPL12P16, EEF1DP1, XXBAC-BPG32J3.22, RP11-159H3.1, POU2F3, RP11-421N8.1, MRPS18AP1, RP11-700P18.2, RP11-15G8.1,
RP11-613M10.9, SLC38A12, NBPF13P, RP11-173G21.1, RP11-67P15.1, RP5-877J2.1, CTD-2021A8.2, TEX14, RP11-345J4.3, SCGB3A1, SPDYE7P, BMS1P9, RP11-452D2.2, DDX12P, RP11-709A23.2, POU4F2, DUXAP7, ALG1L13P, CTD-2384B9.1, NAT16, VENTX, C19orf81, FANCD2OS, MTCYBP16, GNB5,
CCNP, CCL22, RPL31P11, GGTLC2, TGM3, RPL7AP60, EPO, MIP, RP11-114H24.4, NR1I3, LILRA4, RP11-599B13.9, CR1L, QPCTL, ZNF716, AC009487.6, SDR42E2, AARD, AP000687.1, B3GNT6, SNX31, B3GALT1, FCN3, GOLGA6A, RP11-347H15.5,
TNFRSF8, RP11-122G18.7, RP11-347C12.3, BMP2KL, MTRNR2L5, PROC, NBEAP1, CTB-147C22.3, SS18L2P1, RP11-312J18.3, FAM231A, FAM231C, CTD-2545M3.6, RP11-548K12.12, KRT8P13, ZYG11A, BMS1P11, CHCHD2P9, RP5-947P14.2, CYP2AB1P, XXBAC-BPG111L9.8, RP11-309P22.1, BPIFB2, ACADL, OR1B1,
RPS12P5, IQCN, AMER3, SEMA6B, CATSPER2P1, ASPHD2, VN1R2, ANGPTL8, AC098824.6, RP11-473O4.1, NRADDP, RP11-289K10.1, ING1, UNC93B6, HSP90AB6P, CCDC188, MTND2P16, ACTRT3, PMAIP1, ADRB2, HOXC11, DPPA2, ICAM2, UCP1, MTHFD2P1,
EMC3-AS1, ARIH2OS, LRRC52, AQP5, AC112497.1, RP11-152C15.1, SH2D5, IGDCC3, ASCL5, RPL31P12, CXCL16, RP11-204C16.4, SPP2, RPL7AP31, CDKAL1, RPSAP47, AC009362.2, RP5-994D16.11, TERT, C18orf63, FUT8, RP11-360D2.2, DUSP2, SHISA2, F8A2,
RPS15AP5, RP11-81A22.5, LRRC37A7P, RP3-449O17.1, MROH8, PBOV1, RPL35P4, RP11-886H22.1, AC243687.1, GRM6, TMC6, POPDC1, RPS11P7, RP3-375P9.2, FAM27E3, BORCS5, TMPRSS11BNL, YWHAZP2, KRT8P44, PRRG2, BNIP3P42, PRMT9, C8orf44, MAG, INO80B-WBP1,
KB-1683C8.1, GAPDHP72, SDAD1P1, AL121578.7, ADORA2A, DTX2P1, BCDIN3D, HSP90AB3P, SPATA2, RP11-395P16.1, IGFLR1, H2AC19, PDCL, PMS2P2, RP11-533F5.2, RP11-188C12.2, VN1R12P, MTND1P8, PCDHA9, LPO, C19orf67, SCNN1B, KCNE1, SYNPO2L, RP11-383G10.3,
RP11-113D6.10, RP11-443P15.2, RP11-872D17.8, CSF2RA, RP11-668G10.2, SIGLEC11, DISP2, KLHL32, CTD-2086L14.1, RP11-144L1.8, RAD51L3-RFFL, RP11-490K7.4, MYL6P5, NECTIN4, CHST4, BCRP7, GAPDHP64, ABCC10, RP11-12J10.3, TMEM31, DNAJC5G, CLIC3, GADD45B, RP11-791G16.2, ANP32BP1,
AC078899.1, RP11-137J7.3, EIF4A1P4, FAM110D, ONECUT3, NFKB2, RPL8P2, GPR158, TLR7, RP11-288C17.1, PLA1A, MTHFD2L, HIGD1C, TGM5, AICDA, MAD1L1, CEACAM8, LRRC8E, CATSPERH, DACT2, CDC20B, SCN11A, POM121L14P, HSPA8P8, PRKCG,
PPP1R10, PLA2G4D, SLC8B1, TMEM160, CTD-2651B20.5, RPUSD1, ZNF277, ZNF273, OPN3, SOCS5P5, PPP1R14BP3, RGS17P1, ZNF80, PIGB, KB-1205A7.1, PSTPIP1, YIF1B, C2orf15, CTSLP2, TCF15, EPHA10, RP11-535M15.2, AC073551.1, LRG1, HS3ST1,
INKA2, AMPH, LIN52, MAML3, RP11-461G12.2, TACSTD2, SPATA2L, MTCO3P12, ESR2, CTC1, MEFV, FNDC8, NOXA1, FBXL16, RP11-113C12.4, CD1D, EEF1DP4, IKBKGP1, RP11-211G3.2, LRRC24, GATAD1, ADAM1B, KCNJ2, AL356053.1, AC005363.9

Transcription factor: DLX3 (distal-less homeobox 3)
